Organism: Homo sapiens
Source: Enrichr library Rummagene signatures
Set type: gene sets mined from supplementary tables of open-access papers
Resource: https://rummagene.com/

Labelled down (66):
GPR183, ESYT1, EFHC1, MPEG1, ABTB3, ASRGL1, HLA-DRB1, SORD, CRACDL, HSH2D, HLA-DRB4, HLA-DRB3, ARRB1, SPNS3, CCR3, HLA-DQA1, EVL, RABGAP1L, PLEKHO1, HLA-DMB, CASS4, GPR162, HLA-DRB5, IKZF2, RPS6KA5,
TIGD3, P2RY2, PMAIP1, ADGRG5, RPGRIP1, DYRK2, ZSCAN18, HLA-DRA, CHI3L1, FCER1A, PMP22, CFD, TMCC1, NFATC2, SDC2, HVCN1, ADAM28, CLCN4, LGALS12, P2RY10, MEF2C, CSF1R, FCMR, BACE2, ITGA4,
TSPAN13, FLVCR1, GALNT6, PRSS33, MAP7, NHS, SMPD3, IL5RA, ZMYND11, RIPK4, CYB561, HLA-DQA2, TGM3, ERCC1, SPINT1, GPX3

Set: PMC9510054-mmc2.xlsx-1J-Gene Sets-ARDS DOWN Score
Study: PMC9510054
